# PAX5 (paired box 5) (part 7 of 7)

Organism: Homo sapiens
Source: GTRD 20.06
Method: at least one ChIP-seq meta-cluster of the factor in the promoter, -1000 to +100 bp from the transcription start site

Bound genes, continued:
ZSCAN29, ZSCAN30, ZSCAN31, ZSCAN32, ZSCAN5A, ZSCAN5A-AS1, ZSCAN9, ZSWIM1, ZSWIM2, ZSWIM3, ZSWIM5, ZSWIM6, ZSWIM7, ZSWIM8, ZSWIM8-AS1, ZSWIM9, ZUP1, ZW10, ZWILCH, ZWINT, ZXDC, ZYG11A, ZYG11B, ZYX, ZZEF1,
ZZZ3
